# regulation of protein catabolic process (GO:0042176)

Organism: Homo sapiens
Source: miEAA, GO Annotations indirect mature

microRNAs (425):
hsa-let-7a-3p hsa-let-7b-3p hsa-let-7b-5p hsa-let-7f-1-3p hsa-let-7f-2-3p hsa-miR-100-5p hsa-miR-103a-3p hsa-miR-106a-5p hsa-miR-106b-5p hsa-miR-107 hsa-miR-1185-1-3p hsa-miR-1185-2-3p hsa-miR-1225-3p hsa-miR-1228-5p hsa-miR-1233-3p hsa-miR-1233-5p hsa-miR-124-3p hsa-miR-1252-5p hsa-miR-1255a hsa-miR-1255b-5p hsa-miR-125a-3p hsa-miR-125b-5p hsa-miR-1260b hsa-miR-127-5p hsa-miR-1270
hsa-miR-1273h-5p hsa-miR-1278 hsa-miR-1279 hsa-miR-128-3p hsa-miR-1285-3p hsa-miR-1286 hsa-miR-129-5p hsa-miR-1292-3p hsa-miR-1297 hsa-miR-1303 hsa-miR-1304-3p hsa-miR-1305 hsa-miR-130a-3p hsa-miR-130b-3p hsa-miR-130b-5p hsa-miR-132-3p hsa-miR-1321 hsa-miR-1322 hsa-miR-1324 hsa-miR-140-3p hsa-miR-142-3p hsa-miR-143-3p hsa-miR-145-5p hsa-miR-1468-3p hsa-miR-146a-5p
hsa-miR-148a-3p hsa-miR-148b-3p hsa-miR-149-3p hsa-miR-152-3p hsa-miR-154-3p hsa-miR-15a-5p hsa-miR-15b-5p hsa-miR-16-5p hsa-miR-17-5p hsa-miR-182-5p hsa-miR-1827 hsa-miR-185-5p hsa-miR-18b-5p hsa-miR-192-3p hsa-miR-192-5p hsa-miR-193b-3p hsa-miR-195-5p hsa-miR-19a-3p hsa-miR-19b-3p hsa-miR-200c-5p hsa-miR-202-3p hsa-miR-205-3p hsa-miR-2052 hsa-miR-2053 hsa-miR-208a-3p
hsa-miR-208b-3p hsa-miR-20a-5p hsa-miR-20b-5p hsa-miR-2113 hsa-miR-215-5p hsa-miR-216a-3p hsa-miR-218-5p hsa-miR-221-3p hsa-miR-222-3p hsa-miR-223-3p hsa-miR-224-3p hsa-miR-2276-3p hsa-miR-24-3p hsa-miR-25-3p hsa-miR-2682-3p hsa-miR-26a-5p hsa-miR-26b-5p hsa-miR-27a-3p hsa-miR-27b-3p hsa-miR-296-5p hsa-miR-29a-3p hsa-miR-29b-3p hsa-miR-29c-3p hsa-miR-300 hsa-miR-301a-3p
hsa-miR-301b-3p hsa-miR-302c-3p hsa-miR-30b-3p hsa-miR-31-5p hsa-miR-3117-5p hsa-miR-3125 hsa-miR-3145-5p hsa-miR-3153 hsa-miR-3155a hsa-miR-3155b hsa-miR-3187-3p hsa-miR-3187-5p hsa-miR-3190-5p hsa-miR-32-5p hsa-miR-3202 hsa-miR-324-3p hsa-miR-328-5p hsa-miR-330-3p hsa-miR-331-3p hsa-miR-335-3p hsa-miR-335-5p hsa-miR-339-5p hsa-miR-340-5p hsa-miR-3606-5p hsa-miR-3609
hsa-miR-3612 hsa-miR-3614-5p hsa-miR-3617-5p hsa-miR-3620-3p hsa-miR-363-3p hsa-miR-3658 hsa-miR-3662 hsa-miR-3663-5p hsa-miR-3666 hsa-miR-367-3p hsa-miR-3672 hsa-miR-3680-5p hsa-miR-3681-3p hsa-miR-3689a-3p hsa-miR-3689b-3p hsa-miR-3689c hsa-miR-3691-3p hsa-miR-3692-3p hsa-miR-376c-3p hsa-miR-378a-5p hsa-miR-381-3p hsa-miR-383-5p hsa-miR-3916 hsa-miR-3919 hsa-miR-3923
hsa-miR-3926 hsa-miR-3929 hsa-miR-3934-5p hsa-miR-3940-5p hsa-miR-3942-3p hsa-miR-410-3p hsa-miR-423-3p hsa-miR-424-5p hsa-miR-425-5p hsa-miR-4251 hsa-miR-4253 hsa-miR-4266 hsa-miR-4269 hsa-miR-4270 hsa-miR-4272 hsa-miR-4282 hsa-miR-4284 hsa-miR-4286 hsa-miR-4292 hsa-miR-4294 hsa-miR-4295 hsa-miR-4303 hsa-miR-4306 hsa-miR-4307 hsa-miR-432-5p
hsa-miR-4329 hsa-miR-4432 hsa-miR-4433a-3p hsa-miR-4433b-3p hsa-miR-4435 hsa-miR-4438 hsa-miR-4441 hsa-miR-4465 hsa-miR-4470 hsa-miR-4485-5p hsa-miR-4486 hsa-miR-4487 hsa-miR-4504 hsa-miR-4505 hsa-miR-4507 hsa-miR-4514 hsa-miR-4524a-3p hsa-miR-4531 hsa-miR-4533 hsa-miR-4537 hsa-miR-454-3p hsa-miR-4635 hsa-miR-4639-3p hsa-miR-4640-5p hsa-miR-4644
hsa-miR-4649-5p hsa-miR-4666a-3p hsa-miR-4683 hsa-miR-4692 hsa-miR-4694-3p hsa-miR-4697-3p hsa-miR-4701-5p hsa-miR-4711-3p hsa-miR-4726-5p hsa-miR-4728-5p hsa-miR-4729 hsa-miR-4738-5p hsa-miR-4739 hsa-miR-4742-5p hsa-miR-4755-3p hsa-miR-4756-3p hsa-miR-4756-5p hsa-miR-4762-3p hsa-miR-4768-3p hsa-miR-4776-3p hsa-miR-4779 hsa-miR-4781-3p hsa-miR-4786-5p hsa-miR-4789-5p hsa-miR-4793-3p
hsa-miR-4797-5p hsa-miR-4803 hsa-miR-483-3p hsa-miR-484 hsa-miR-487a-3p hsa-miR-496 hsa-miR-497-5p hsa-miR-4999-3p hsa-miR-499a-5p hsa-miR-5004-5p hsa-miR-500a-3p hsa-miR-5010-3p hsa-miR-504-5p hsa-miR-505-5p hsa-miR-508-5p hsa-miR-513a-5p hsa-miR-513c-5p hsa-miR-514b-5p hsa-miR-5186 hsa-miR-5189-5p hsa-miR-5192 hsa-miR-519a-3p hsa-miR-519b-3p hsa-miR-519c-3p hsa-miR-519d-3p
hsa-miR-520f-3p hsa-miR-522-3p hsa-miR-526b-3p hsa-miR-526b-5p hsa-miR-541-3p hsa-miR-541-5p hsa-miR-542-3p hsa-miR-548a-5p hsa-miR-548ab hsa-miR-548ad-5p hsa-miR-548ae-5p hsa-miR-548ah-5p hsa-miR-548aj-5p hsa-miR-548ak hsa-miR-548am-5p hsa-miR-548an hsa-miR-548ap-5p hsa-miR-548aq-5p hsa-miR-548ar-5p hsa-miR-548as-5p hsa-miR-548at-5p hsa-miR-548au-3p hsa-miR-548au-5p hsa-miR-548aw hsa-miR-548ay-5p
hsa-miR-548b-5p hsa-miR-548bb-5p hsa-miR-548c-5p hsa-miR-548d-5p hsa-miR-548f-5p hsa-miR-548g-5p hsa-miR-548h-5p hsa-miR-548i hsa-miR-548j-5p hsa-miR-548n hsa-miR-548o-5p hsa-miR-548q hsa-miR-548s hsa-miR-548w hsa-miR-548x-5p hsa-miR-548y hsa-miR-550a-3p hsa-miR-552-5p hsa-miR-554 hsa-miR-556-5p hsa-miR-5580-3p hsa-miR-5582-5p hsa-miR-559 hsa-miR-561-3p hsa-miR-5680
hsa-miR-5682 hsa-miR-5691 hsa-miR-5694 hsa-miR-5695 hsa-miR-5696 hsa-miR-5697 hsa-miR-571 hsa-miR-578 hsa-miR-5787 hsa-miR-579-3p hsa-miR-588 hsa-miR-590-3p hsa-miR-595 hsa-miR-605-5p hsa-miR-6074 hsa-miR-6076 hsa-miR-6089 hsa-miR-610 hsa-miR-612 hsa-miR-6126 hsa-miR-6131 hsa-miR-6134 hsa-miR-615-3p hsa-miR-620 hsa-miR-635
hsa-miR-641 hsa-miR-6499-3p hsa-miR-650 hsa-miR-6500-3p hsa-miR-6501-3p hsa-miR-6502-3p hsa-miR-6504-3p hsa-miR-6505-5p hsa-miR-6508-3p hsa-miR-6508-5p hsa-miR-651-3p hsa-miR-6512-3p hsa-miR-6516-5p hsa-miR-654-5p hsa-miR-656-3p hsa-miR-661 hsa-miR-664b-3p hsa-miR-665 hsa-miR-6715b-5p hsa-miR-6720-5p hsa-miR-6721-5p hsa-miR-6726-3p hsa-miR-6729-5p hsa-miR-6731-5p hsa-miR-6733-5p
hsa-miR-6736-3p hsa-miR-6739-5p hsa-miR-6741-3p hsa-miR-6754-5p hsa-miR-6756-5p hsa-miR-6758-3p hsa-miR-6758-5p hsa-miR-6761-5p hsa-miR-6766-5p hsa-miR-6774-5p hsa-miR-6778-5p hsa-miR-6779-5p hsa-miR-6780a-5p hsa-miR-6781-3p hsa-miR-6783-5p hsa-miR-6785-5p hsa-miR-6791-5p hsa-miR-6794-3p hsa-miR-6797-3p hsa-miR-6799-5p hsa-miR-6805-3p hsa-miR-6805-5p hsa-miR-6808-3p hsa-miR-6808-5p hsa-miR-6815-3p
hsa-miR-6817-3p hsa-miR-6838-5p hsa-miR-6839-3p hsa-miR-6843-3p hsa-miR-6848-3p hsa-miR-6849-3p hsa-miR-6854-3p hsa-miR-6856-5p hsa-miR-6859-5p hsa-miR-6860 hsa-miR-6862-5p hsa-miR-6864-3p hsa-miR-6864-5p hsa-miR-6865-3p hsa-miR-6871-3p hsa-miR-6873-3p hsa-miR-6879-3p hsa-miR-6883-5p hsa-miR-6885-5p hsa-miR-6888-5p hsa-miR-6890-3p hsa-miR-6893-5p hsa-miR-7106-5p hsa-miR-7110-3p hsa-miR-7151-3p
hsa-miR-7153-3p hsa-miR-758-3p hsa-miR-764 hsa-miR-766-3p hsa-miR-767-5p hsa-miR-7703 hsa-miR-7843-3p hsa-miR-7845-5p hsa-miR-7850-5p hsa-miR-8055 hsa-miR-8067 hsa-miR-8068 hsa-miR-8085 hsa-miR-877-3p hsa-miR-877-5p hsa-miR-92a-3p hsa-miR-92b-3p hsa-miR-93-5p hsa-miR-935 hsa-miR-936 hsa-miR-939-3p hsa-miR-940 hsa-miR-944 hsa-miR-95-5p hsa-miR-98-3p
